ZNF813 (zinc finger protein 813)
Homo sapiens, ChEA3 tissue library, breast

Content: genes co-expressed with the factor in samples of this tissue

Co-expressed genes (300):
SLC22A25 PPP2R2B RP11-149F8.4 SCN2B LUZP2 RP11-216M21.4 KASH5 MRPS17P1 STOML1 USHBP1 FAM153CP RHBG REXO1L2P TRBV10-3 LA16C-60G3.8 RP4-673D20.3 SRRM4 RPL23AP12 KCNV2 ZNF774 HRK FGD2 DNAH17 ABCD1P4 IL27
OR10H5 OR51A5P TNIP3 KIR2DS4 LCN8 C11orf87 FKBP4P7 SPATA31C1 RP11-368M16.6 OR7A10 RP11-646I6.3 MYO1H JPH3 MAGEE2 OR2J3 SLC22A11 MYBPC3 RP4-620E11.5 ERVW-2 ASMT HDIP1 TNFRSF8 TMEM38A PAICSP2 SLC6A18
ACTL7A HMGN2P21 CHCHD4P5 RPL30P6 SLC66A2P1 KRTAP12-4 OR8D2 IGHV3-54 MTND4P8 OR9Q2 OR5F2P AC006326.3 RP11-566K19.8 PLA2G4D AC114783.1 TSEN15P3 RP11-158C21.2 RP5-1014O16.1 RP11-643N23.2 ZACNP1 HTR1A AC016696.1 ABC12-47964100C23.1 TRBV7-2 WBP1LP11
RP11-340I6.5 OR10B1P GPHB5 RP11-12D5.3 RP11-758I14.2 FKBP4P8 NTRK1 KRT3 RP11-136I13.1 H1-7 RP11-113D6.3 TOMM22P3 RP11-457P14.6 GEMIN8P3 OR13J1 RP11-788A1.1 CTBP2P3 RP11-347H15.6 PPY SYF2P1 PRSS3P5 SOX21 RP11-374M1.10 KRTAP9-12P PITX3
PHOX2A PRM3 GK2 FTLP16 REM2 RPL12P45 CFL1P8 CLIC4P3 KRTAP10-12 SLC5A11 TNP2 IFNA5 RP1-144C9.2 DGKB LRRC3C SDHCP1 RPL12P40 GLRA4 RPL6P2 RP6-29D12.2 OR7E97P TSEN2P1 LETM1P2 SLC29A4P1 SUPT20HL1
RP11-139E19.2 NAP1L4P2 BSN RP11-1166P10.6 OR5M3 AC005255.6 KRT18P14 MED15P9 DEFT1P PRM2 GOLGA6L7 CD300C ZNF620 RP11-350E12.5 GSTM2P1 RPL23AP83 TEX44 DPF1 OR2AG2 CYCSP40 GS1-388B5.3 RP11-320P11.1 OR6C75 RP11-388E23.3 CNN2P1
ARIH2OS AL356806.3 RPL17P35 RPL23AP3 TARS2P1 KRT35 DGKG PSMA3P1 OR7H1P RP11-160N1.8 CYCSP44 RP11-216M21.8 MAPKAPK5P1 TRBV29OR9-2 RABGEF1 RP11-832N8.1 SLC25A5P9 FAM25BP RP11-629P16.1 RP11-767C4.1 RP11-328P23.2 TRGV5P CDH16 WDR87 MACROD2
RPL36AP33 RUNDC3B ZNRF4 GARIN5B C20orf202 CTD-2571E19.3 RP11-336N8.2 SCRT1 RP11-791G16.2 SLC6A2 RP11-535I24.2 DDX50P1 RILPL2 RP11-203F10.1 RPL12P18 KIR3DX1 OR7E19P CYP11B2 SOX3 ASIP RP11-231P20.2 GMEB1 SAGE3P ATP6V1E1P1 OR51V1
KIF4B OR6L1P TMEM59L RAB6B CNIH2 RP11-814E24.3 SPATA31F3 ACTR3C TBX4 ZNF667 DYNC2LI1 CICP11 SLX9P3 MBL3P RP11-555K2.2 ZNF584 RPL12P43 ZNF429 RP11-586D19.1 CCDC63 MAFA OR14K1 OTP RP11-497H16.7 TEX26
SCN3B FTLP4 LRRC19 STOX2 AC011380.8 SIGLEC20P YPEL4 NYNRIN RP5-859M6.1 ADGRB2 NR2E1 RP11-146D12.5 TMEM179 ZNF536 RPSAP65 ZNF765 CA14 CTD-2195M18.2 CTD-2021A8.2 RPN1 KCNE1 TEX13D RPL23AP72 OR7A15P HSPB9
DBX1 GAST TRIM60P19 OR7E154P DOCK11P1 OR8R1P SLC25A47P1 RPS17P8 MS4A10 RP11-415K20.1 RP11-344N17.12 CHCT1 RP11-364M6.1 TRBV11-3 EGLN1P1 BHLHE23 CTD-2026D23.1 ESPNL PAICSP3 USP17L5 CFAP57 DKKL1P1 RP4-756H11.4 MISO1 ARF1P3
GPR148 ZSCAN1 LRRC74B NKX6-1 AC012354.8 RP11-561N12.5 PHKG1P2 CDRT15 SUMO2P20 MSANTD1 RP4-593M8.1 CD40 NOS1 TRBV20OR9-2 QRFP RPL35AP35 APOBR ZNF665 RP1-319M7.2 TBP CDV3P1 KCNJ14 OR2Y1 HRH4 ALG1L12P
